Organism: Homo sapiens
Source: PathWhiz, Enrichment Map gene sets

Genes (8):
AKR1B1, CBR1, DHFR, GCH1, GCHFR, PTS, QDPR, SPR

Pathway: Hyperphenylalaninemia Due to DHPR-Deficiency
Identifier: PW000465
